Organism: Homo sapiens
Source: DSigDB
Evidence: approved drug, PubChem bioassay activity

Targets (11):
- CYP2D6 (cytochrome P450 family 2 subfamily D member 6 (gene/pseudogene)): IC50 0.02 uM
- SCN10A (sodium voltage-gated channel alpha subunit 10)
- SCN11A (sodium voltage-gated channel alpha subunit 11)
- SCN1A (sodium voltage-gated channel alpha subunit 1)
- SCN2A (sodium voltage-gated channel alpha subunit 2)
- SCN3A (sodium voltage-gated channel alpha subunit 3)
- SCN4A (sodium voltage-gated channel alpha subunit 4)
- SCN5A (sodium voltage-gated channel alpha subunit 5)
- SCN7A (sodium voltage-gated channel alpha subunit 7)
- SCN8A (sodium voltage-gated channel alpha subunit 8)
- SCN9A (sodium voltage-gated channel alpha subunit 9)

Compound: Quinidine sulfate hydrate
